# Tolmetin Action Pathway

Organism: Mus musculus
Source: PathWhiz, Enrichment Map gene sets
Note: members projected from human orthologs

Genes (28):
Cyp4a32, Cyp2j6, Ggt1, Cyp2e1, Alox15, Ephx2, Cyp2b10, Ptges, Ptgds, Gpx1, Akr1c18, Cbr1, Ptgs1, Cyp4f15, Ptgs2, Prxl2b, Cyp2u1, Alox12, Tbxas1, Cyp4f18, Alox8, Cyp2c65, Ptgis, Lta4h, Cyp4f17,
Ltc4s, Alox5, Alox12b

Identifier: PW000681
